Organism: Homo sapiens
Source: ChEA3 tissue library, pancreas
Content: genes co-expressed with the factor in samples of this tissue

Co-expressed genes (300):
CTB-47B8.5, CALML3, MARK2P11, KCNJ18, ASS1P11, CPS1, EPPK1, SAGE1, FAT2, PPDPFL, RP11-555K2.1, RP4-761I2.5, WNT3A, IGHVII-44-2, CT83, MED15P8, TGM1, RP11-555K2.2, NKX2-8, ADARB2, POLD2P1, MTHFSD, FGF21, IGHV7-40, AC009477.7,
KCTD15, PLEKHG4, LA16C-2F2.5, KRT17P6, SERPINB3, IGHVIV-44-1, THSD4, MOCOS, KRT17, QRSL1P1, NEUROG2, TP63, NUP210, OTX1, RP11-666A20.3, KRT17P3, AL589743.1, LAMB4, QRFPR, CTD-2135J3.4, HR, TYRL, LDHBP2, KCNJ12, SAPCD2P1,
SERPINB13, TMEM94, TUBB8P7, SIGLEC6, RP11-261C10.8, SLC7A5, TP73, FASN, RASSF10, TPBG, MMP17, TLX2, RP4-738P11.4, PPARGC1B, TNPO1P2, ANKRD27, ZFP64, NOTCH3, PLK5, KRT8P35, JAG2, NLE1, ERCC2, TUBB3P1, CNR1,
SLCO1C1, SP6, TRIM41, DLX4, SLC30A3, RP11-754I20.1, RP11-192H23.4, IRX4, CSPG4P10, CRACR2A, SLC38A9, GTF2IP13, CLEC18C, FEM1AP4, CES3, DMRT3, PALM, URB1, METTL21A, POLR1A, FAM86B3P, CAD, ADAM23, ACTP1, GPR141,
SHC1, CBX4, CNOT6LP1, LIMD1, WDR62, DRD1, GRWD1, TMEM120B, SAPCD2P4, FOXD3, FZD10, FBXO44, DUX4L18, RAET1G, BBS5, ABCG4, PRSS29P, RP4-738P11.3, SCLY, GTPBP3, GFY, DUX4L19, RILPL2, DRD5P2, MS4A4E,
CICP19, SPDYE15, BCRP2, YAP1, LTO1, KIF7, FAM90A24, ZNF750, TSSC2, DGKZP1, CDC25B, REXO1L2P, FAM91A3P, OTOF, MTARC1, TBC1D3JP, RNFT2, LRRC30, FAM90A23, MAML1, DUX4L16, FAM90A12, MROH2A, RP11-358N4.3, C15orf40,
CELSR1, FOXN4, MZB1, EVA1C, JRK, AMDHD1, SIX4, GOLGA2P7, RP11-427G18.1, DUX4L25, USP17L9P, NKX1-2, KRT8P40, CLEC18A, WTIP, TRIM7, GPR31, DPF2, CH507-9B2.5, DMKN, LETM1, PPP1R26P5, DBF4B, ANHX, TPCN2,
ADAM11, FASTKD4, ABHD17AP7, RIMBP3, FAM197Y8, FAM86C1P, CICP8, RP11-76E16.2, GOLGA8K, ATAD2, GRAMD4P1, GAS2L1P1, KLK3, MAP4K2, DUX4L17, ELOA2, FAM90A10, TBPL2, IFNL4, C4BPB, PRDM11, RP11-167P22.5, KRT8P2, SLC35D4, LTBP4,
DHCR7, DUX4L46, PPP1R26P3, CT45A5, WBP1LP1, SLC22A20P, LBHD1, FERRY3, CTB-60B18.23, ISL2, CICP26, KNCN, MTCO1P1, KRT8P49, CSPG4P4Y, MYC, PRRT4, RP11-12A20.6, HCAR1, TRIM65, DNAH17, ADCY3, SP9, DUX4L26, MRPS5,
AQP6, KRT8P9, AC010141.6, CDC27P3, TXNRD2, PSG6, ABC7-42404400C24.1, PABPC1, RP11-56P9.10, ANKRD9, DUX4L8, ACP4, KHDC1, RCCD1, GINS3, DHODH, CEP89, LPAL2, FAM231A, OR10K2, RTKN2, ACTN4P1, NOL6, AC007322.7, RP11-340M11.1,
TLR9, GU182352.1, PRMT7, KRT8P23, LHX9, EPOP, ABCB9, AKAP8P1, ARL17A, RP11-775L16.1, RP11-69H7.2, AC009299.4, SLX4, SCN5A, PWWP2AP1, SARS2, RGS9BP, DMRTB1, TCOF1, SPPL2C, PLA2G2F, KRT18P9, RP11-548K12.13, SKOR1, CYP4F9P,
KRT13, RP11-374M1.11, CHRNA4, RP11-1H8.1, MRGPRX3, CTD-3088G3.8, RP11-1023L17.2, LRRTM4, HNRNPLP2, DUX4L4, MTRF1LP2, KDM2B, LELP1, DUXAP9, BX004987.1, KRT83, ACTL7B, AARS2, C19orf33, IL1RAP, FADS3, PMS2CL, KRT8P24, TNNC1, PRM2

Transcription factor: NKX2-1 (NK2 homeobox 1)
